# Histone acetyltransferase complex

Organism: Homo sapiens
Source: Enrichr library Jensen COMPARTMENTS
Set type: proteins located in a subcellular compartment
Resource: http://compartments.jensenlab.org/

Genes (84):
- ACTB (actin beta)
- ACTL6A (actin like 6A)
- ATXN7 (ataxin 7)
- ATXN7L3 (ataxin 7 like 3)
- BRD1 (bromodomain containing 1)
- BRD8 (bromodomain containing 8)
- BRPF1 (bromodomain and PHD finger containing 1)
- BRPF3 (bromodomain and PHD finger containing 3)
- CREBBP (CREB binding lysine acetyltransferase)
- DMAP1 (DNA methyltransferase 1 associated protein 1)
- DR1 (down-regulator of transcription 1)
- ELP1 (elongator acetyltransferase complex subunit 1)
- ELP2 (elongator acetyltransferase complex subunit 2)
- ELP3 (elongator acetyltransferase complex subunit 3)
- ELP4 (elongator acetyltransferase complex subunit 4)
- ENY2 (ENY2 transcription and export complex 2 subunit)
- EP300 (EP300 lysine acetyltransferase)
- EP400 (E1A binding protein p400)
- EPC1 (enhancer of polycomb 1)
- EPC2 (enhancer of polycomb 2)
- HCFC1 (host cell factor C1)
- ING3 (inhibitor of growth family member 3)
- ING4 (inhibitor of growth family member 4)
- ING5 (inhibitor of growth family member 5)
- JADE1 (jade family PHD finger 1)
- JADE2 (jade family PHD finger 2)
- JADE3 (jade family PHD finger 3)
- KANSL1 (KAT8 regulatory NSL complex subunit 1)
- KANSL1L (KAT8 regulatory NSL complex subunit 1 like)
- KANSL2 (KAT8 regulatory NSL complex subunit 2)
- KANSL3 (KAT8 regulatory NSL complex subunit 3)
- KAT14 (lysine acetyltransferase 14)
- KAT2A (lysine acetyltransferase 2A)
- KAT2B (lysine acetyltransferase 2B)
- KAT5 (lysine acetyltransferase 5)
- KAT6A (lysine acetyltransferase 6A)
- KAT6B (lysine acetyltransferase 6B)
- KAT7 (lysine acetyltransferase 7)
- KAT8 (lysine acetyltransferase 8)
- MAP3K7 (mitogen-activated protein kinase kinase kinase 7)
- MBIP (MAP3K12 binding inhibitory protein 1)
- MCRS1 (microspherule protein 1)
- MEAF6 (MYST/Esa1 associated factor 6)
- MORF4L1 (mortality factor 4 like 1)
- MORF4L2 (mortality factor 4 like 2)
- MRGBP (MRG domain binding protein)
- MSL1 (MSL complex subunit 1)
- MSL2 (MSL complex subunit 2)
- MSL3 (MSL complex subunit 3)
- OGT (O-linked N-acetylglucosamine (GlcNAc) transferase)
- PHF20 (PHD finger protein 20)
- POLE3 (DNA polymerase epsilon 3, accessory subunit)
- POLE4 (DNA polymerase epsilon 4, accessory subunit)
- RUVBL1 (RuvB like AAA ATPase 1)
- RUVBL2 (RuvB like AAA ATPase 2)
- SAP130 (Sin3A associated protein 130)
- SGF29 (SAGA complex associated factor 29)
- SUPT20H (SPT20 homolog, SAGA complex component)
- SUPT3H (SPT3 homolog, SAGA and STAGA complex component)
- SUPT7L (SPT7 like, STAGA complex subunit gamma)
- TADA1 (transcriptional adaptor 1)
- TADA2A (transcriptional adaptor 2A)
- TADA2B (transcriptional adaptor 2B)
- TADA3 (transcriptional adaptor 3)
- TAF10 (TATA-box binding protein associated factor 10)
- TAF12 (TATA-box binding protein associated factor 12)
- TAF2 (TATA-box binding protein associated factor 2)
- TAF4 (TATA-box binding protein associated factor 4)
- TAF5 (TATA-box binding protein associated factor 5)
- TAF5L (TATA-box binding protein associated factor 5 like)
- TAF6 (TATA-box binding protein associated factor 6)
- TAF6L (TATA-box binding protein associated factor 6 like)
- TAF7 (TATA-box binding protein associated factor 7)
- TAF9 (TATA-box binding protein associated factor 9)
- TAF9B (TATA-box binding protein associated factor 9b)
- TRRAP (transformation/transcription domain associated protein)
- USP22 (ubiquitin specific peptidase 22)
- USP34 (ubiquitin specific peptidase 34)
- USP51 (ubiquitin specific peptidase 51)
- WDR5 (WD repeat domain 5)
- WDR75 (WD repeat domain 75)
- YEATS2 (YEATS domain containing 2)
- YEATS4 (YEATS domain containing 4)
- ZZZ3 (zinc finger ZZ-type containing 3)
